MFAP3L
Homo sapiens, miEAA, NPInter mature

microRNAs (35):
hsa-miR-3165, hsa-miR-27b-3p, hsa-miR-3164, hsa-miR-302a-3p, hsa-miR-411-3p, hsa-miR-34c-3p, hsa-miR-21-3p, hsa-miR-643, hsa-miR-587, hsa-miR-3149, hsa-miR-582-3p, hsa-miR-4272, hsa-miR-1286, hsa-miR-494-3p, hsa-miR-181d-5p, hsa-miR-767-3p, hsa-miR-4284, hsa-miR-363-3p, hsa-miR-1293, hsa-miR-1288-3p, hsa-miR-214-3p, hsa-miR-181a-3p, hsa-miR-554, hsa-miR-421, hsa-miR-181c-3p,
hsa-miR-1324, hsa-miR-190a-5p, hsa-miR-153-3p, hsa-miR-190b-5p, hsa-miR-642a-5p, hsa-miR-548d-3p, hsa-miR-590-3p, hsa-miR-181b-5p, hsa-miR-379-3p, hsa-miR-198
